# stomach cancer (part 2 of 3)

Organism: Rattus norvegicus
Source: Rat Genome Database disease ontology annotations
Evidence codes: IEP expression pattern; ISO sequence orthology; ISS sequence or structural similarity

A gastrointestinal system cancer that is located in the stomach.

Genes annotated directly, continued:
- Trpc1 (transient receptor potential cation channel, subfamily C, member 1): severity, ISO PMID:28035468
- Abcc4: ISO from ClinVar PMID:25741868
- Bambi: disease progression, ISO PMID:24752577
- Kif26b: ISO from ClinVar PMID:25741868
- Flad1: ISO from ClinVar PMID:28492532
- Col4a1: ISO from ClinVar PMID:25741868
- Il1b: ISO from OMIM; ISO from ClinVar PMID:18550579; ISO PMID:31396300 | susceptibility, ISO PMID:21653279
- Cpz: ISO from ClinVar PMID:25741868
- Tgfbr1: ISO from ClinVar PMID:28492532
- Kcna5: ISO PMID:16258262
- Acot9: ISO from ClinVar PMID:25741868
- Atp8b1: ISO from ClinVar PMID:23033845
- Smchd1: ISO from ClinVar PMID:25741868
- Eln: ISO from ClinVar PMID:28492532
- Pacs1: ISO from ClinVar PMID:25741868
- Ifih1: ISO from ClinVar PMID:25741868
- Tgfb1: ISO from ClinVar PMID:25741868
- Ung (uracil-DNA glycosylase): ISO from ClinVar PMID:17576681
- Fbxo11: ISO from ClinVar; ISO PMID:31829474 | exacerbates, ISO PMID:29278851
- Capn1: ISO from ClinVar PMID:16199547
- Brca2 (BRCA2, DNA repair associated): ISO from ClinVar PMID:11149425
- Kdm5c: ISO from ClinVar; ISO PMID:26858085
- Hoxb13: ISO from ClinVar PMID:36988593
- Syt2: ISO from ClinVar PMID:25741868
- Brat1: ISO from ClinVar PMID:25741868
- Ptprt: ISO from ClinVar PMID:25741868
- Gfi1b: ISO from ClinVar PMID:25741868
- P3h1: ISO from ClinVar PMID:25741868
- Cdh23 (cadherin-related 23): ISO from ClinVar PMID:24033266
- Gstm1: ISO PMID:11957090; ISO PMID:15112335; ISO PMID:16270381; 2 more | susceptibility, ISO PMID:1427788
- Ccdc88c: ISO from ClinVar PMID:18414213
- Dtna: ISO from ClinVar PMID:28492532
- Gucy2c: ISO from ClinVar PMID:25741868
- Nexn: ISO from ClinVar PMID:17576681
- Tmem260: ISO from ClinVar | susceptibility, ISO PMID:27602096
- Jak2: ISO PMID:24718681 | susceptibility, ISO PMID:23717640 | treatment, ISO PMID:29408335; ISO PMID:32106377
- Slc17a5: ISO from ClinVar PMID:25741868
- Casp3: ameliorates, ISO PMID:26432329 | treatment, ISO PMID:29408335; ISO PMID:32106377
- Ank3: ISO from ClinVar PMID:23390136
- Knl1: ISO from ClinVar PMID:25741868
- Tbk1: ISO from ClinVar PMID:25741868
- Lrrn1: severity, ISO PMID:28035468
- Il7r: susceptibility, ISO PMID:18687755
- Gsr: ISO from ClinVar PMID:25741868
- Mir375: ISO PMID:24718681
- Ppp2r5d: ISO from ClinVar PMID:28492532
- Fasn: ISO from ClinVar PMID:28492532
- Runx3: ISO from ClinVar | disease progression, ISO PMID:15386419
- Ndrg1 (N-myc downstream regulated 1): ISO from ClinVar PMID:25741868
- Lama4: ISO from ClinVar PMID:28492532
- Efnb2: ISO PMID:12136247
- Pofut4: ISO from ClinVar; ISO PMID:37483811 | severity, ISO PMID:37483811
- Srsf1: ISO PMID:20938052
- Mpzl2: ISO from ClinVar PMID:25741868
- Jag2: ISO from ClinVar PMID:25741868
- Cfap418: ISO from ClinVar PMID:28492532
- F12 (coagulation factor XII): ISO from ClinVar PMID:17576681
- Slc37a4: ISO from ClinVar PMID:22899091
- Gse1: ISO from ClinVar | ameliorates, ISO PMID:29367342 | disease progression, ISO PMID:29367342 | exacerbates, ISO PMID:29367342
- Ptprc: ISO from ClinVar PMID:25741868
- Manba: ISO from ClinVar PMID:12468273
- Htra1: ISO PMID:25761858 | treatment, ISO PMID:21447133
- Eef2 (eukaryotic translation elongation factor 2): ISO from ClinVar; ISO PMID:24589652 | disease progression, ISO PMID:19360331
- Tpp1: ISO from ClinVar PMID:28492532
- Bcor: ISO from ClinVar | disease progression, ISO PMID:33145269
- Chd1l: ISO from ClinVar PMID:28492532
- Kif1c: ISO from ClinVar PMID:25741868
- Nipbl: ISO from ClinVar PMID:18414213
- Nfkb2: ISO from ClinVar PMID:24033266
- Fermt3: ISO from ClinVar PMID:25741868
- Chrna4 (cholinergic receptor nicotinic alpha 4 subunit): ISO from ClinVar PMID:28492532
- Map3k1 (mitogen-activated protein kinase kinase kinase 1): ISO from ClinVar | exacerbates, ISO PMID:31686841 | susceptibility, ISO PMID:23042672
- Triobp: ISO from ClinVar PMID:25741868
- Fanci: ISO from ClinVar PMID:17452773
- Cdc14a: ISO from ClinVar PMID:24033266
- Kras: ISO from OMIM; ISO from ClinVar PMID:12110640; ISO from ClinVar PMID:15696205
- Brd2: ISO from ClinVar PMID:28492532
- Tmem165: ISO from ClinVar PMID:28492532
- Enam: ISO from ClinVar PMID:28492532
- Gpt2: ISO from ClinVar PMID:25741868
- Cwf19l1: ISO from ClinVar PMID:25741868
- Med12 (mediator complex subunit 12): ISO from ClinVar PMID:25741868
- Notch1 (notch receptor 1): ISO from ClinVar PMID:15472075
- Dock6: ISO from ClinVar | disease progression, ISO PMID:32753649 | severity, ISO PMID:29587866
- Polr3b: ISO from ClinVar; ISO from ClinVar PMID:25741868
- Pgap1: ISO from ClinVar PMID:24784135
- Gpx3 (glutathione peroxidase 3): ISO PMID:20043075 | disease progression, ISO PMID:22843889 | onset, ISO PMID:30924352 | susceptibility, ISO PMID:20576521 | treatment, ISO PMID:30114685
- mt-Co2: ISO PMID:31396300
- Dsp: ISO from ClinVar PMID:20716751
- Il5: susceptibility, ISO PMID:18687755
- Mlph: ISO from ClinVar PMID:28492532
- Grip1 (glutamate receptor interacting protein 1): ISO from ClinVar PMID:25741868
- Adar: exacerbates, ISO PMID:30563560
- Pdhb (pyruvate dehydrogenase E1 subunit beta): ISO from ClinVar PMID:17576681
- Cdk5rap2: ISO from ClinVar PMID:18414213
- Cdc73: ameliorates, ISO PMID:29221126
- Spg11: ISO from ClinVar PMID:19466474
- Wdr62: ISO from ClinVar PMID:25741868
- Pde10a: ISO from ClinVar PMID:25741868
- Pcna: ameliorates, ISO PMID:26432329
- Ada: ISO PMID:8076377 | treatment, ISO PMID:4010093
- Htra2: ISO PMID:12887511
- Cntnap1: ISO from ClinVar PMID:25741868
- Serpina1: ISO from ClinVar PMID:10194472
- Tfg: ISO from ClinVar PMID:25741868
- Tubgcp6: ISO from ClinVar PMID:28492532
- Pomt1: ISO from ClinVar PMID:18414213
- Rsph4a: ISO from ClinVar PMID:25741868
- Atp2b4 (ATPase plasma membrane Ca2+ transporting 4): ISO from ClinVar PMID:25741868
- Nup205: ISO from ClinVar PMID:25741868
- Kdm6a: ISO from ClinVar | exacerbates, ISO PMID:32867456
- Tor1aip1: ISO from ClinVar PMID:25741868
- Gpc3: ISO from ClinVar PMID:25741868
- Slc7a5: ISO from ClinVar; ISO PMID:29367342 | severity, ISO PMID:23809372
- Dnajc13: ISO from ClinVar PMID:25393719
- Polr3a: ISO from ClinVar PMID:25741868
- Bard1: ISO from ClinVar PMID:20077502
- Snrpe (small nuclear ribonucleoprotein polypeptide E): ISO from ClinVar PMID:25741868
- Cd274: disease progression, ISO PMID:32089413; ISO PMID:32380498
- Gpx1: exacerbates, ISO PMID:22843889 | susceptibility, ISO PMID:19035188
- Cda: ISO PMID:8076377
- Smc1a: ISO from ClinVar PMID:28492532
- Pxdn: ISO from ClinVar PMID:25741868
- Col4a2: ISO from ClinVar PMID:25741868
- Calr: ISO from ClinVar | disease progression, ISO PMID:31725767 | exacerbates, ISO PMID:19050968
- Arpc1b: ISO PMID:15279900
- Tmprss3: ISO from ClinVar PMID:11424922
- Myd88: ameliorates, ISO PMID:23728346 | onset, ISO PMID:24166959
- Cfh: ISO from ClinVar; ISO from ClinVar PMID:25741868
- Phka2: ISO from ClinVar PMID:17689125
- Ccnd2 (cyclin D2): ISO from ClinVar; ISO PMID:11552926 | disease progression, ISO PMID:25960238 | severity, ISO PMID:10666388
- Acvr1b: ISO PMID:32066878 | disease progression, ISO PMID:32066878
- Gtpbp3: ISO from ClinVar PMID:25741868
- Aip: ISO from ClinVar PMID:22720333
- Terf1: ISO PMID:20127252
- Chek2: ISO from ClinVar PMID:10617473
- Shh (sonic hedgehog signaling molecule): disease progression, ISO PMID:22456124
- Zfp91: ameliorates, ISO PMID:31046116
- Slc2a9: ISO from ClinVar PMID:25741868
- Mmp9: ISO from ClinVar PMID:28492532 | ameliorates, ISO PMID:26432329
- Fgfr1: ISO from ClinVar PMID:28492532
- Nars2: ISO from ClinVar PMID:25741868
- Xpc: ISO from ClinVar PMID:25741868
- Stra6: ISO from ClinVar PMID:28492532
- Vps45 (vacuolar protein sorting 45 homolog): ISO from ClinVar PMID:25741868
- Ctdp1: ISO from ClinVar PMID:25741868
- Ccn3: severity, ISO PMID:28035468
- Wdr37 (WD repeat domain 37): ISO from ClinVar PMID:25741868
- Rbck1: ISO from ClinVar PMID:28492532
- Arid1b: ISO from ClinVar; ISO from ClinVar PMID:25741868 | disease progression, ISO PMID:26637902
- Lrba: ISO from ClinVar PMID:25741868
- Adamts9: ISO from ClinVar PMID:25741868
- Agrn: ISO from ClinVar PMID:25741868
- Eif2ak4: ISO from ClinVar PMID:28492532
- Il10: ISO PMID:28002581; ISO PMID:30610790
- Dgat1: ISO from ClinVar PMID:25741868
- Cplane1: ISO from ClinVar PMID:25741868
- Cxcr4: ameliorates, ISO PMID:27007162 | disease progression, ISO PMID:21633638; ISO PMID:28544312 | exacerbates, ISO PMID:19148483; ISO PMID:25368239
- Ndc80 (NDC80 kinetochore complex component): ISO PMID:19878654
- Tert: ISO from ClinVar; ISO PMID:16696344
- Dld: ISO from ClinVar PMID:25741868
- Ppp1r14a: severity, ISO PMID:28035468
- Il6r: ISO from ClinVar; ISO PMID:28442395
- Hira: ISO from ClinVar PMID:28492532
- Sptbn2: ISO from ClinVar PMID:25741868

Genes annotated directly: ISO from ClinVar (5734):
4921524L21Rikl1 6430548M08Rikl A1cf Aacs Aagab Aak1 Aasdh Aatf Abca1 Abca12 Abca13 Abca2 Abca3 Abca5 Abca6 Abca7 Abca8 Abca8a Abca9 Abcb4 Abcb5 Abcb6 Abcb8 Abcb9 Abcc1
Abcc10 Abcc2 Abcc3 Abcc5 Abcd3 Abce1 Abcf1 Abcf3 Abcg2 Abcg5 Abhd10 Abhd12 Abhd16a Abhd2 Abhd3 Abitram Abl2 Ablim1 Ablim2 Ablim3 Abo Abr Abtb1 Acaa1a Acaa2
Acaca Acacb Acan Acap2 Acap3 Acat1 Acat2 Acbd3 Acbd4 Acbd5 Acbd6 Accs Ache Acly Aco1 Acot7 Acox1 Acoxl Acp2 Acp6 Acrbp Acsbg1 Acsl6 Acsm1 Acsm5
Acss1 Acss2 Acss3 Actb Actl6a Actmap Actn1 Actr10 Actr3b Actr5 Actr6 Actr8 Acvr1 Acvr1c Acvr2a Acy3 Acyp2 Adam10 Adam11 Adam17 Adam18 Adam22 Adam23 Adam24 Adam32
Adam33 Adam8 Adam9 Adamts13 Adamts14 Adamts16 Adamts17 Adamts19 Adamts2 Adamts6 Adamts7 Adamts8 Adamtsl1 Adamtsl3 Adap1 Adarb1 Adarb2 Adck1 Adck2 Adck5 Adcy1 Adcy2 Adcy4 Adcy5 Adcy8
Adcy9 Adcyap1r1 Add2 Adgb Adgrd1 Adgre5 Adgrf5 Adgrg1 Adgrg4 Adgrg5 Adgrg6 Adgrg7 Adgrl1 Adgrl2 Adgrl4 Adgrv1 Adh1c Adh5 Adipor2 Adk Adprh Adprm Adra1a Adrm1 Adss2
Adtrp Afap1 Afap1l2 Afdn Aff1 Aff2 Aff3 Afmid Aftph Aga Agap3 Agbl1 Agbl3 Agbl5 Agfg1 Agfg2 Aggf1 Agk Agmo Ago1 Ago3 Agpat2 Agpat3 Agps Agr2
Agr3 Agtpbp1 Agtrap Ahctf1 Ahcy Ahcyl2 Ahi1 Ahnak Ahnak2 Ahsa1 Aifm2 Aifm3 Aimp1 Ak5 Ak7 Ak9 Akap1 Akap10 Akap12 Akap13 Akap8 Akap8l Akap9 Akip1 Akna
Aknad1 Akr1a1 Akr1c3 Akr1e2 Akr7a3 Akt1s1 Akt2 Aktip Alad Aldh16a1 Aldh1a1 Aldh1a2 Aldh1l2 Aldh2 Aldh3a1 Aldh4a1 Aldob Alg1 Alg10 Alg13 Alk Alkbh3 Alox12b Alox15b Alox5
Alpk1 Alpk2 Als2 Als2cl Ambp Amd1 Amer1 Amer2 Amfr Amn1 Amotl2 Ampd1 Ampd2 Ampd3 Amph Amy1 Amz2 Anapc1 Anapc15 Anapc5 Anapc7 Angel2 Angpt1 Angptl4 Ank1
Ank2 Ankar Ankfy1 Ankib1 Ankrd13a Ankrd17 Ankrd23 Ankrd24 Ankrd26 Ankrd27 Ankrd42 Ankrd46 Ankrd52 Ankrd55 Ankrd6 Anks1b Anks6 Ankzf1 Anln Ano1 Ano10 Ano2 Ano3 Ano4 Ano6
Ano7 Ano8 Ano9 Anp32e Anpep Anxa10 Anxa11 Anxa2 Anxa5 Anxa6 Anxa9 Aoah Aoc1 Aoc2-ps1 Aox1 Ap1b1 Ap1m2 Ap1s1 Ap1s2 Ap2a1 Ap2b1 Ap2m1 Ap3b1 Ap3m2 Ap4m1
Ap5m1 Ap5z1 Apaf1 Apba3 Apbb1 Apbb1ip Apbb2 Apc2 Apeh Apex1 Aph1b Aplp1 Apmap Apobr Apol2 Apol9a Apool Appl1 Aptx Aqp7 Aqp8 Aqp9 Aqr Ar Araf
Arap1 Arap2 Arap3 Arb2a Arel1 Arfgap1 Arfgap2 Arfgef1 Arfgef2 Arfgef3 Arfip2 Arhgap1 Arhgap10 Arhgap12 Arhgap15 Arhgap17 Arhgap20 Arhgap21 Arhgap22 Arhgap23 Arhgap26 Arhgap28 Arhgap29 Arhgap31 Arhgap33
Arhgap36 Arhgap4 Arhgap44 Arhgap45 Arhgef1 Arhgef10 Arhgef10l Arhgef12 Arhgef16 Arhgef17 Arhgef18 Arhgef19 Arhgef2 Arhgef25 Arhgef26 Arhgef28 Arhgef37 Arhgef38 Arhgef4 Arhgef40 Arhgef5 Arid4a Arid5a Arih1 Arih2
Ark2n Arl14epl Arl2bp Arl4a Arl5c Arl6ip4 Arl8b Armc1 Armc12 Armc8 Armc9 Armh1 Armh3 Arpc1a Arpc2 Arrb1 Arrdc4 Arsj Art3 Arv1 Asah1 Asap1 Asap2 Asb1 Asb13
Asb2 Asb6 Ascc2 Ascc3 Asgr1 Ash1l Ash2l Asic1 Asl Asmt Asmtl Asnsd1 Asph Aspscr1 Astn1 Astn2 Asxl2 Atad1 Atad2 Atad2b Atad3a Atad5 Atat1 Atf2 Atf7ip
Atg12 Atg16l1 Atg2a Atg2b Atg3 Atg4b Atg4c Atg4d Atg5 Atg7 Atg9a Atic Atl2 Atp10b Atp11a Atp11b Atp11c Atp12a Atp13a1 Atp13a3 Atp13a4 Atp13a5 Atp1a2 Atp1b1 Atp1b3
Atp2a3 Atp2b1 Atp2c2 Atp5f1a Atp5f1b Atp5mc3 Atp5pb Atp5pf Atp5po Atp6v0a1 Atp6v0a2 Atp6v0a4 Atp6v0b Atp6v1a Atp6v1c1 Atp6v1c2 Atp6v1g1 Atp6v1h Atp7b Atp8a1 Atp8b2 Atp8b3 Atp8b4 Atp9a Atp9b
Atpaf1 Atpaf2 Atpsckmt Atr Atxn10 Atxn1l Atxn2 Atxn2l Atxn3 Atxn7 Atxn7l2 Aup1 Aurka Avl9 Avpr1a Awat1 Axin1 Azgp1 Azi2 Azin1 Azin2 B2m B3galnt1 B3galnt2 B3glct
B3gnt8 B4galnt3 B4galt2 B4galt4 B4galt5 B4galt6 Babam1 Bace2 Bag1 Bag4 Bag6 Bahcc1 Baiap2 Baiap2l2 Baiap3 Barx2 Basp1 Batf2 Baz1a Baz1b Baz2a Baz2b Bbof1 Bbx Bcam
Bcap31 Bcas1 Bcas3 Bcat2 Bccip Bche Bckdhb Bckdk Bcl11a Bcl11b Bcl2l12 Bcl2l13 Bcl3 Bcl7a Bcl9l Bclaf1 Bco1 Bcorl1 Bcr Bdh1 Bdh2 Bdnf Bdp1 Becn1 Begain
Bend7 Best2 Bfar Bhlhe40 Bicd1 Bicra Bicral Bid Bin1 Birc2 Birc3 Birc6 Bkgd Blm Blmh Bltp1 Bltp2 Bltp3a Bltp3b Blvra Bmal2 Bmp2 Bmp4 Bmp8b Bmpr1a
Bms1 Bnip1 Bnip2 Bnip5 Bod1l1 Boll Bora Borcs5 Bphl Bpi Bptf Braf Brap Brd1 Brd3 Brd4 Brd7 Brd8 Brd9 Brf1 Bri3 Brms1 Brox Brpf1 Brpf3
Brs3 Brsk2 Brwd1 Bsg Bspry Bst1 Btaf1 Btbd16 Btbd7 Btbd9 Btf3 Btn1a1 Btn2a2 Btnl9 Btrc Bub1 Bub1b Bud23 Bzw2 C10h17orf99 C13h1orf105 C14h1orf146 C15h8orf74 C17h6orf62 C18h5orf63
C19h16orf46 C19h16orf95 C19h19orf53 C19h1orf198 C19h4orf51 C1d C1h11orf16 C1h15orf40 C1h19orf47 C1qbp C1qtnf12 C1qtnf2 C1rl C1s C20h21orf58 C2cd2l C2cd5 C2h4orf33 C2h4orf46 C3h20orf96 C3h9orf78 C4h2orf42 C5h1orf159 C5h1orf50 C5h9orf43
C6h14orf132 C7 C7h8orf33 C7h8orf82 C8h11orf65 C8h3orf18 C9orf72 Ca5a Ca9 Cab39l Cabin1 Cables2 Cachd1 Cacna1b Cacna1d Cacna1e Cacna1g Cacna1h Cacna2d3 Cacnb1 Cacnb3 Cacng7 Cacul1 Cadm2 Cadm3
Cage1 Calcoco1 Calm1 Calm2 Caln1 Calu Camk2d Camk4 Camkk1 Camkk2 Camsap1 Camsap2 Camsap3 Camta2 Cand2 Cant1 Canx Capn10 Capn11 Capn12 Capns1 Caprin1 Caprin2 Caps Caps2
Capza1 Capzb Card6 Carf Carmil1 Cars1 Casc3 Casd1 Cask Caskin1 Casp1 Casp4 Casp6 Casp7 Casp8 Cass4 Cast Castor1 Casz1 Cat Catsper1 Catsper2 Catsperb Catspere Catsperg
Cbfa2t2 Cbfa2t3 Cbfb Cbl Cblb Cblc Cbll1 Cbr4 Cbx2 Cbx3 Cbx8 Cby1 Ccar1 Ccdc110 Ccdc116 Ccdc12 Ccdc120 Ccdc14 Ccdc146 Ccdc149 Ccdc15 Ccdc154 Ccdc158 Ccdc167 Ccdc17
Ccdc172 Ccdc174 Ccdc178 Ccdc18 Ccdc186 Ccdc191 Ccdc28a Ccdc28b Ccdc33 Ccdc34 Ccdc38 Ccdc40 Ccdc43 Ccdc47 Ccdc50 Ccdc6 Ccdc61 Ccdc63 Ccdc66 Ccdc68 Ccdc77 Ccdc7b Ccdc83 Ccdc88a Ccdc9
Ccdc93 Cchcr1 Ccl20 Ccm2l Ccn1 Ccn4 Ccna2 Ccnb1 Ccnb2 Ccnb3 Ccnd1 Ccndbp1 Ccne1 Ccne2 Ccnl1 Ccnl2 Ccnt2 Ccny Ccr3 Ccr7 Ccr8 Ccser2 Cct3 Cct4 Cct5
Cct6a Cct6b Cct7 Cct8 Ccz1 Cd101 Cd109 Cd151 Cd163 Cd180 Cd200r1 Cd22 Cd2ap Cd36 Cd38 Cd44 Cd46 Cd55 Cd5l Cd6 Cd63 Cd70 Cd80 Cd83 Cd99l2
Cdc123 Cdc16 Cdc20 Cdc25b Cdc25c Cdc37 Cdc40 Cdc42 Cdc42bpa Cdc42bpb Cdc42bpg Cdc42se1 Cdc45 Cdc5l Cdca2 Cdca5 Cdca7 Cdh10 Cdh12 Cdh13 Cdh17 Cdh18 Cdh19 Cdh20 Cdh3
Cdh8 Cdh9 Cdhr2 Cdhr4 Cdhr5 Cdipt Cdk1 Cdk11b Cdk15 Cdk16 Cdk17 Cdk18 Cdk2ap1 Cdk5rap1 Cdk5rap3 Cdkal1 Cdkl1 Cdkl2 Cdkl3 Cdkn1a Cdkn1c Cdkn2aip Cdon Cdr2 Cds1
Cds2 Cdt1 Cdyl Celf1 Celf2 Celf3 Celsr1 Celsr3 Cemip2 Cenpe Cenpf Cenpi Cenpt Cep104 Cep126 Cep128 Cep131 Cep135 Cep162 Cep164 Cep170 Cep170b Cep192 Cep290 Cep295
Cep350 Cep43 Cep44 Cep57 Cep70 Cep72 Cep78 Cep85 Cep85l Cep89 Cep95 Cep97 Cers5 Cert1 Ces4a Cfap100 Cfap144 Cfap20 Cfap206 Cfap221 Cfap251 Cfap36 Cfap410 Cfap43 Cfap47
Cfap53 Cfap65 Cfap69 Cfap77 Cfap91 Cfdp1 Cfi Cftr Cgn Chaf1a Chaf1b Chchd3 Chchd7 Chd2 Chd3 Chd4 Chd6 Chd7 Chd9 Chfr Chi3l1 Chic1 Chid1 Chl1 Chlsn
Chmp1a Chmp2a Chmp4b Chmp4c Chn1 Chn2 Chodl Chordc1 Chrd Chrna6 Chrna7 Chrnb3 Chrne Chtf18 Chuk Ciao2a Cibar1 Cic Cidea Cilk1 Cilp Cimip2c Cip2a Cirsr Cit
Ciz1 Ckap5 Ckb Clasp1 Clasp2 Clasrp Clca1 Clcc1 Clcn3 Clcn6 Clcn7 Cldn11 Cldn15 Clec16a Clec2d Clec4e Clgn Clic2 Clip2 Clk2 Clk4 Clnk Clock Clpb Clptm1
Clptm1l Clspn Clstn1 Clstn2 Clstn3 Cluh Cmas Cmc1 Cmip Cmtm4 Cmtm6 Cmya5 Cnbd1 Cnbp Cndp1 Cndp2 Cngb1 Cnih3 Cnksr1 Cnnm1 Cnnm2 Cnnm4 Cnot10 Cnot11 Cnot12
Cnot3 Cnot4 Cnot6 Cnot6l Cnot8 Cnp Cnppd1 Cnrip1 Cnst Cntln Cntn3 Cntn4 Cntnap2 Cntnap3 Cntrl Cntrob Coa6 Coa8 Coasy Cobl Cobll1 Cog1 Cog2 Cog6 Col11a1
Col11a2 Col13a1 Col14a1 Col15a1 Col16a1 Col17a1 Col18a1 Col19a1 Col1a2 Col20a1 Col22a1 Col24a1 Col27a1 Col3a1 Col4a5 Col5a1 Col5a3 Col6a1 Col6a2 Col6a6 Col9a1 Col9a2 Colgalt1 Colgalt2 Colq
Commd4 Comtd1 Cop1 Copa Copb1 Copb2 Copg1 Copg2 Coprs Cops3 Cops4 Cops5 Coq3 Coq4 Coq8a Corin Coro1b Coro1c Cotl1 Cox18 Cox5a Cox7a2 Cox7a2l Cox7b Coxfa4l3
Cpa2 Cpa3 Cpa5 Cpap Cpb1 Cpd Cpeb1 Cpne1 Cpne2 Cpne4 Cpne9 Cps1 Cpsf1 Cpsf3 Cpsf7 Cptp Cpvl Cpxm2 Cracd Cracr2b Crbn Creb1 Creb3l3 Creb3l4 Crebbp
Creld2 Crhr2 Crispld2 Crmp1 Crocc Crtac1 Crtc1 Crtc2 Cry2 Crybg3 Csdc2 Csde1 Cse1l Csf3r Csgalnact1 Csk Csmd2 Csmd3 Csnk1a1 Csnk1d Csnk1g1 Csnk1g2 Csnk1g3 Csnk2a2 Cspg5
Csrnp2 Cstl1 Cstpp1 Ctbp2 Ctcf Ctdsp1 Ctdsp2 Ctdspl2 Ctif Ctla4 Ctnna2 Ctnnbl1 Ctnnd2 Ctsa Ctse Ctsh Ctsk Ctsw Cttn Cttnbp2 Ctu1 Ctu2 Cul1 Cul3 Cul4a
Cul4b Cul5 Cul7 Cul9 Cuta Cwc15 Cwc22 Cwc25 Cwh43 Cxadr Cxcl12 Cxcl16 Cxhxorf38 Cxhxorf58 Cxxc1 Cyb5r2 Cyb5r3 Cyba Cybb Cyfip1 Cyfip2 Cyp20a1 Cyp21a1 Cyp27a1 Cyp2a3
Cyp2b3 Cyp2c11 Cyp2c6 Cyp2d4 Cyp2f4 Cyp2j4 Cyp2s1 Cyp4f18 Cyp51 Cyp7a1 Cyren Cyrib Cyss Cystm1 Cyth1 Cyth3 Cytip Czib Daam1 Daam2 Dab1 Dab2 Dag1 Dagla Daglb
Dap Dap3 Dapk1 Dapk2 Dapk3 Dars1 Dars2 Dazap1 Dazap2 Dazl Dbf4 Dbndd1 Dbnl Dcaf11 Dcaf12 Dcaf13 Dcaf17 Dcaf4 Dcaf5 Dcaf6 Dcaf7 Dcbld1 Dcbld2 Dcc Dcdc1-ps1
Dcdc2a Dcdc2b Dchs1 Dchs2 Dck Dcp1a Dcp1b Dcp2 Dcst1 Dcst2 Dctn2 Dctn4 Dctn6 Dcun1d2 Dcun1d4 Dcun1d5 Dcxr Ddb1 Ddhd1 Ddhd2 Ddi2 Ddit4 Ddx1 Ddx11 Ddx19a
Ddx21 Ddx23 Ddx25 Ddx27 Ddx31 Ddx39a Ddx3x Ddx4 Ddx41 Ddx5 Ddx52 Ddx54 Ddx55 Ddx56 Ddx59 Ddx6 Ddx60 Deaf1 Decr2 Def8 Defb21 Dek Dele1 Dennd1a Dennd1c
Dennd2a Dennd2b Dennd2d Dennd4a Dennd4b Dennd4c Dennd6b Depdc1 Depdc1b Deptor Desi1 Det1 Dffb Dgcr2 Dgcr8 Dgka Dgkb Dgkd Dgkg Dgkh Dgki Dgkq Dhcr24 Dhcr7 Dhdds
Dhdh Dhps Dhrs3 Dhrs7 Dhtkd1 Dhx16 Dhx30 Dhx32 Dhx35 Dhx36 Dhx37 Dhx38 Dhx40 Dhx57 Dhx58 Dhx8 Dhx9 Diaph1 Diaph2 Diaph3 Dido1 Dip2a Dip2b Dis3 Dis3l
Dis3l2 Disp2 Dkk1 Dlat Dlc1 Dlg1 Dlg2 Dlg3 Dlg5 Dlgap1 Dlgap5 Dll4 Dlst Dlx3 Dlx5 Dmac2l Dmbt1 Dmc1 Dmd Dmgdh Dmtf1 Dmxl1 Dnaaf1 Dnaaf10 Dnaaf5
Dnaaf8 Dnaaf9 Dnah1 Dnah10 Dnah11 Dnah12 Dnah14 Dnah17 Dnah2 Dnah3 Dnah5 Dnah6 Dnah7 Dnah8 Dnai3 Dnajb14 Dnajc10 Dnajc11 Dnajc17 Dnajc22 Dnajc5g Dnajc7 Dnali1 Dnase1 Dnase1l1
Dnlz Dnm1 Dnm1l Dnm2 Dnm3 Dnmbp Dnmt3b Dnpep Dnttip1 Dnttip2 Dock1 Dock10 Dock11 Dock2 Dock4 Dock5 Dock7 Dock9 Dok2 Dok3 Dok4 Dok6 Dolpp1 Donson Dop1a
Dop1b Dot1l Dpep1 Dpf1 Dph3 Dpp10 Dpp6 Dpp7 Dpp8 Dpp9 Dpy19l2 Dpy19l3 Dpy19l4 Dpysl5 Dqx1 Drc11 Drc5 Drc8 Drc9 Drosha Dsc2 Dsc3 Dscam Dscaml1 Dstyk
Dtnb Dtwd1 Dtx1 Dtx3 Dtx4 Duoxa1 Dus1l Dusp10 Dusp11 Dusp7 Dut Dvl2 Dvl3 Dydc2 Dym Dync1i2 Dync1li1 Dync1li2 Dynlrb1 Dynlt3 Dyrk1a Dyrk4 Dzank1 Dzip1 E2f3
E2f7 Eapp Ears2 Ebf1 Ebf2 Ecd Ece1 Ech1 Eci1 Ecm1 Ecpas Ect2 Ect2l Edaradd Edc4 Edem3 Edil3 Edn3 Ednra Eea1 Eed Eef1a1 Eef1akmt2 Eef1d Eef1g
Eef2k Eef2kmt Eefsec Eeig2 Eepd1 Efcab12 Efcab5 Efcab6 Efcab7 Efemp2 Efhb Efna1 Efr3a Efs Eftud2 Egfl6 Egln1 Egr1 Ehbp1l1 Ehd3 Ehf Ehmt1 Ehmt2 Eif1ax Eif2ak1
Eif2b1 Eif2b2 Eif2b4 Eif2b5 Eif2d Eif2s3 Eif3a Eif3b Eif3d Eif3f Eif3g Eif3i Eif3k Eif3l Eif3m Eif4a2 Eif4b Eif4e Eif4ebp1 Eif4enif1 Eif4g1 Eif4g2 Eif4g3 Eif5a Eif5b
Eif6 Eipr1 Elapor2 Elf1 Elf2 Elf3 Elf5 Elfn2 Ell Ell2 Elmo2 Elmo3 Elmod1 Elmod2 Elob Elovl1 Elovl2 Elovl6 Elovl7 Elp1 Elp2 Elp3 Elp4 Elp5 Elp6
Emc1 Emc2 Emc3 Emc4 Emc9 Eme2 Eml3 Eml5 Emp3 Emsy Engase Eno1 Enoph1 Enosf1 Enox1 Enpep Enpp2 Enpp3 Enpp6 Enthd1 Entpd2 Entpd4 Entpd7 Entr1 Eomes
Ep300 Ep400 Epb41 Epb41l1 Epb41l2 Epb41l3 Epb41l4a Epb41l4b Epb41l5 Epc1 Epc2 Epcip Epg5 Epha1 Epha10 Epha2 Epha6 Ephb2 Ephb3 Ephb4 Ephx2 Epm2a Epn3 Eprs1 Eps15
Eps15l1 Eps8l2 Eps8l3 Epsti1 Epyc Erap1 Erbb3 Erbb4 Erbin Erc1 Ercc6l2 Ercc8 Ereg Erg Erg28 Ergic1 Ergic2 Ergic3 Erh Erich3 Erich6 Erlin1 Ermp1 Ern1 Ern2
Ero1a Erp27 Erp44 Esco1 Esco2 Esd Esf1 Esm1 Espl1 Espnl Esrrb Esrrg Esyt1 Esyt2 Esyt3 Etf1 Etfbkmt Etfdh Etl4 Etnk1 Ets1 Ets2 Etv1 Etv2 Eva1c
Evc Evi5 Evi5l Evl Ewsr1 Exd1 Exo1 Exoc1 Exoc2 Exoc3 Exoc3l1 Exoc4 Exoc6 Exoc7 Exog Exosc1 Exosc10 Exosc9 Exph5 Ext1 Eya3 Ezh1 Ezr F2rl1 Faah
Faap20 Fads2 Fads3 Faf1 Faf2 Fah Fahd2a Faim2 Fam110a Fam114a2 Fam120a Fam131a Fam131b Fam135a Fam135b Fam13a Fam13b Fam184a Fam193a Fam193b Fam20b Fam219a Fam219b Fam221b Fam222b
Fam228a Fam234a Fam234b Fam241a Fam3b Fam3c Fam3d Fam53c Fam76b Fam81a Fam81b Fam90a1a Fam91a1 Fanca Fancb Fancc Fancd2 Fancg Fancl Fank1 Far1 Far2 Farp1 Farp2 Farsa
Farsb Fas Fastk Fat1 Fat4 Faxc Fbh1 Fbln1 Fbln2 Fbln5 Fbn2 Fbrsl1 Fbxl15 Fbxl2 Fbxl3 Fbxl5 Fbxo15 Fbxo16 Fbxo2 Fbxo21 Fbxo22 Fbxo25 Fbxo27 Fbxo3 Fbxo32
Fbxo33 Fbxo4 Fbxo41 Fbxo43 Fbxo44 Fbxo5 Fbxo8 Fbxw11 Fbxw5 Fbxw7 Fbxw8 Fbxw9 Fcar Fcer2 Fcgbp Fcgr2a Fcgr3a Fchsd1 Fchsd2 Fdft1 Fdxacb1 Fdxr Fer Fer1l6 Fermt1
Fermt2 Ferry3 Fes Fgd6 Fgf14 Fgf2 Fgfrl1 Fgl1 Fh Fhip1b Fhip2b Fhit Fhod1 Fhod3 Fibcd1 Fip1l1 Firrm Fis1 Fkbp15 Fkbp3 Fkbp5 Fkbp7 Fkbp8 Fkbp9 Fktn
Flii Flot2 Flt1 Flt3lg Flt4 Flvcr1 Flvcr2 Flywch1 Fmn1 Fmnl1 Fmnl2 Fmnl3 Fmo4 Fmr1 Fn1 Fnbp1 Fnbp4 Fndc1 Fndc3b Fnip2 Focad Fos Fosl2 Foxa3 Foxj2
Foxj3 Foxo1 Foxp2 Foxp4 Foxred1 Fpgs Fra10ac1 Frg1 Frk Frmd1 Frmd4a Frmd5 Frmd6 Frmpd1 Frmpd2 Frmpd4 Frs2 Fry Fryl Frzb Fsaf1 Fsip1 Fsip2 Ftl1 Ftsj3
Fuom Fus Fxr1 Fxyd1 Fxyd3 G2 G2e3 G3bp2 Gaa Gab2 Gabarapl2 Gabbr1 Gabpb1 Gabra5 Gabrb1 Gabrb2 Gabrd Gabrp Gabrr2 Gad1 Gad2 Gadd45g Gak Gal Galc
Galm Galnt1 Galnt10 Galnt11 Galnt12 Galnt13 Galnt2 Galnt5 Galnt6 Galnt7 Gapdh Gar1 Garre1 Gars1 Gart Gas2l1 Gas7 Gast Gata2 Gatb Gatd1 Gbgt1 Gbp1 Gbp4 Gbx2
Gcat Gcc2 Gcfc2 Gcn1 Gcnt3 Gcsh Gdf15 Gemin2 Gemin5 Gemin7 Get4 Gfm1 Gfpt1 Gfpt2 Gfus Gga1 Gga3 Ggcx Ggnbp2 Ggt1 Ggta1 Ghdc Ghr Gid8 Gigyf2
Gimap4 Gimap6 Ginm1 Gins1 Gipc1 Gipr Git2 Gkap1 Glcci1 Glce Gle1 Glg1 Gli1 Gli3 Gli4 Glipr1 Glis2 Glmn Glod4 Glrx3 Glt8d1 Gltpd2 Glyr1 Gmcl1 Gmds
Gmeb2 Gmfb Gmip Gmppb Gmpr2 Gmps Gna12 Gnai1 Gnai2 Gnai3 Gnao1 Gnaq Gnat2 Gnb2 Gng11 Gng8 Gnl1 Gnl3 Gnl3l Gnpda2 Gnpnat1 Gnptg Golga1 Golga2 Golga3
Golga4 Golga5 Golgb1 Golm1 Golm2 Golph3 Gon4l Gosr1 Got1 Got1l1 Got2 Gp2 Gpam Gpat3 Gpatch1 Gpatch2 Gpatch3 Gpc5 Gphn Gpi Gpld1 Gpn1 Gpn2 Gpnmb Gpr107
Gpr108 Gpr142 Gpr153 Gpr156 Gpr162 Gpr35 Gprc5a Gprin2 Gps1 Gpsm2 Gpt Gpx7 Gramd1a Gramd4 Grap2 Grb10 Grb14 Grb7 Grhl1 Grhl2 Gria1 Gria3 Gria4 Grid2 Grid2ip
Grik1 Grin1 Grin2b Grin2c Grin2d Grin3b Grip2 Grk2 Grk5 Grm7 Grm8 Grpel1 Grsf1 Grtp1 Grwd1 Gsap Gsdma Gsdmd Gsk3a Gsk3b Gsn Gss Gsta1 Gstm5 Gsto2
Gtf2b Gtf2e2 Gtf2h4 Gtf2ird1 Gtf3a Gtf3c1 Gtf3c2 Gtf3c3 Gtf3c4 Gtf3c5 Gtpbp2 Gtpbp4 Gtse1 Gucy1a1 Guf1 Gusb Gys1 Gys2 Gzf1 Gzmf Gzmm H2az2 H2bc12 H2bc14 H3f3b
H6pd Haao Habp4 Hacd3 Hacl1 Hagh Hap1 Hapln1 Hapln3 Hapstr1 Hars1 Hat1 Haus6 Havcr1 Hbs1l Hcfc1r1 Hcfc2 Hck Hcn2 Hcst Hdac10 Hdac11 Hdac4 Hdac5 Hdac7
Hdac9 Hddc2 Hdgf Hdgfl2 Hdhd2 Hdlbp Heatr1 Heatr3 Heatr5a Heatr5b Heatr6 Heatr9 Hebp2 Hectd1 Hectd4 Hecw1 Hecw2 Heg1 Helq Helz Helz2 Hemk1 Hepacam2 Heph Hephl1
Herc1 Herc2 Herc3 Herpud1 Herpud2 Hexd Hexim2 Hgf Hgs Hhat Hhip Hhla2 Hibadh Hif1an Hif3a Hikeshi Hinfp Hint1 Hip1 Hip1r Hipk2 Hipk3 Hivep1 Hivep2 Hivep3
Hjurp Hk1 Hk2 Hk3 Hkdc1 Hm13 Hmbox1 Hmbs Hmcn1 Hmg20b Hmgb1 Hmgcs1 Hmgn2 Hnrnpa1 Hnrnpa2b1 Hnrnpc Hnrnpdl Hnrnpl Hnrnpm Hnrnpu Homer2 Hook1 Hook2 Hopx Hormad2
Hotairm1 Hoxa1 Hoxb9 Hoxd1 Hoxd13 Hp1bp3 Hpcal1 Hpcal4 Hpd Hpf1 Hprt1 Hpse Hpx Hr Hrob Hs1bp3 Hsbp1 Hscb Hsd17b11 Hsd17b14 Hsd17b4 Hsf1 Hsf4 Hsh2d Hsp90aa1
Hsp90ab1 Hsp90b1 Hspa12b Hspa13 Hspa14 Hspa4 Hspa4l Hspa5 Hspb7 Hspbp1 Hsph1 Htatip2 Htr2a Htr2c Htra3 Htt Hydin Iars2 Ibtk Ica1 Ica1l Ice1 Ide Idh1 Idh3a
Idh3g Idnk Ido1 Ifi27l2a Ifi35 Ifi44l Ifrd1 Ift140 Ift172 Ift27 Ift43 Ift54 Ift81 Ift88 Igf2bp2 Igf2bp3 Igf2r Igfbp5 Igfn1 Ighmbp2 Igsf1 Igsf10 Igsf9 Igsf9b Ihh
Ikbip Ikbkb Ikbke Il11ra1 Il12rb1 Il15ra Il16 Il17ra Il17rb Il17rc Il17rd Il17re Il18bp Il19 Il1a Il1f10 Il1r1 Il1rl1 Il1rl2 Il20ra Il22ra1 Il24 Il27ra Il2ra Il2rb

Identifier: DOID:10534
Synonyms: cancer of stomach; gastric cancer; gastric cancers; stomach cancers
Parent terms: is a gastrointestinal system cancer; is a Stomach Neoplasms
Child terms with annotated genes: diffuse gastric cancer (5); cardia cancer (2); stomach carcinoma (98)
